IL2 signaling events mediated by PI3K
Rattus norvegicus, NCI-Nature Pathway Interaction Database, Enrichment Map gene sets

Note: members projected from human orthologs

Genes (30):
- Akt1 (AKT serine/threonine kinase 1)
- Bcl2 (BCL2, apoptosis regulator)
- Bcl2l1 (Bcl2-like 1)
- E2f1 (E2F transcription factor 1)
- Eif3a (eukaryotic translation initiation factor 3, subunit A)
- Foxo3 (forkhead box O3)
- Gab2 (GRB2-associated binding protein 2)
- Grb2 (growth factor receptor bound protein 2)
- Hsp90aa1 (heat shock protein 90 alpha family class A member 1)
- Il2 (interleukin 2)
- Il2ra (interleukin 2 receptor subunit alpha)
- Il2rg (interleukin 2 receptor subunit gamma)
- Jak1 (Janus kinase 1)
- Jak3 (Janus kinase 3)
- Lck (LCK proto-oncogene, Src family tyrosine kinase)
- Mtor (mechanistic target of rapamycin kinase)
- Myc (MYC proto-oncogene, bHLH transcription factor)
- Nfkb1 (nuclear factor kappa B subunit 1)
- Pik3r1 (phosphoinositide-3-kinase regulatory subunit 1)
- Prkcz (protein kinase C, zeta)
- Ptpn11 (protein tyrosine phosphatase, non-receptor type 11)
- Rac1 (Rac family small GTPase 1)
- Rela (RELA proto-oncogene, NF-kB subunit)
- Rps6 (ribosomal protein S6)
- Sgms1 (sphingomyelin synthase 1)
- Shc1 (SHC adaptor protein 1)
- Smpd1 (sphingomyelin phosphodiesterase 1)
- Sos1 (SOS Ras/Rac guanine nucleotide exchange factor 1)
- Tert (telomerase reverse transcriptase)
- Ugcg (UDP-glucose ceramide glucosyltransferase)
